# SM3R.pp

Organism: Caenorhabditis elegans
Source: WormBase anatomy annotations

post-embryonic cell of pedigree SM3R.pp

Genes expressed here (1):
- dig-1 (Mesocentin): WBPaper00028377

Identifier: WBbt:0007355
Parent terms: is a post-embryonic cell
